Relations of Homo sapiens EYA1 in curated interaction databases, through Pathway Commons

EYA1 interacts with ANXA3 (BioGRID) [PMID 28675297]; APOA1 (BioGRID) [PMID 28675297]; ATP6V1B2 (IntAct/BioGRID) [PMID 27880917]; AZU1 (BioGRID) [PMID 28675297]; BANF1 (IntAct/BioGRID) [PMID 27880917]; C3 (BioGRID) [PMID 28675297]; CACNB1 (BioGRID) [PMID 33961781]; CACNB3 (BioGRID) [PMID 33961781]; CERT1 (IntAct/BioGRID) [PMID 28514442, 33961781]; DACH1 (HPRD) [PMID 11950062]; DNAI2 (BioGRID) [PMID 33961781]; DPYSL3 (IntAct/BioGRID) [PMID 27880917]; EYA4 (BioGRID) [PMID 28675297]; EZH2 (BioGRID) [PMID 27634302]; FBXW7 (BioGRID) [PMID 24752894, 27795300]; FZR1 (BioGRID) [PMID 23263983]; GBA1 (BioGRID) [PMID 28675297]; GNAI2 (HPRD) [PMID 11950062]; GNAZ (HPRD) [PMID 11950062]; GRPEL1 (IntAct/BioGRID) [PMID 27880917]; GSK3B (BioGRID) [PMID 24752894]; GSN (BioGRID) [PMID 28675297]; H1-5 (BioGRID) [PMID 28675297]; H2AX (IntAct/DIP/BioGRID) [PMID 19234442, 27795300]; HSP90B1 (IntAct/BioGRID) [PMID 30021884].
EYA1 interacts with LCP1 (BioGRID) [PMID 28675297]; MPO (BioGRID) [PMID 28675297]; MYC (BioGRID) [PMID 27795300]; NDUFA11 (BioGRID) [PMID 28675297]; NR4A1 (BioGRID) [PMID 33087562]; OTUB1 (BioGRID) [PMID 34773364]; PFN1 (BioGRID) [PMID 28675297]; PIP (BioGRID) [PMID 33961781]; POF1B (BioGRID) [PMID 28675297]; PTPN9 (IntAct/BioGRID) [PMID 28514442, 33961781]; RPA1 (IntAct/BioGRID) [PMID 27880917]; RPA2 (IntAct/BioGRID) [PMID 27880917]; RPA3 (IntAct/BioGRID) [PMID 27880917]; SERPINA1 (BioGRID) [PMID 28675297]; SIX1 (IntAct/BioGRID/HPRD) [PMID 11734542, 12874121, 26186194, 28514442, 32296183, 33961781]; SIX2 (IntAct/BioGRID/HPRD) [PMID 11734542, 27880917, 28514442, 33961781]; SIX3 (HPRD) [PMID 10490620]; SIX4 (IntAct/BioGRID) [PMID 27880917]; SIX5 (BioGRID) [PMID 33961781]; SOST (IntAct/BioGRID) [PMID 22206666]; SPAG9 (IntAct/BioGRID) [PMID 27880917]; TF (BioGRID) [PMID 28675297]; TKT (BioGRID) [PMID 28675297]; TMPO (IntAct/BioGRID) [PMID 27880917].
EYA1 is in a complex with SIX1 (CORUM) [PMID 11734542]; SIX2 (CORUM) [PMID 11734542].